# chondroitin 6-sulfotransferase activity

Organism: Macaca mulatta
Source: Gene Ontology annotations
Aspect: molecular function
Evidence codes: IBA biological aspect of ancestor; IEA electronic annotation

Catalysis of the reaction: 3'-phosphoadenosine 5'-phosphosulfate + chondroitin = adenosine 3',5'-bisphosphate + chondroitin 6'-sulfate.

Genes annotated directly (2):
- CHST3 (carbohydrate sulfotransferase 3): enables, IBA; IEA
- CHST7 (carbohydrate sulfotransferase 7): enables, IBA; IEA

Identifier: GO:0008459
Synonyms: chondroitin 6-sulphotransferase activity
Parent terms: is a chondroitin sulfotransferase activity
